increased histone H4-K16 acetylation at subtelomeric heterochromatin during vegetative growth
Schizosaccharomyces pombe, PomBase single-locus phenotype annotations

A cellular process phenotype observed in the vegetative growth phase of the life cycle in which acetylation of lysine at position 16 of histone H4 in heterochromatin at subtelomeric regions occurs to a greater extent than normal.

Identifier: FYPO:0006752
Synonyms: increased histone H4-K16 acetylation at subtelomeric heterochromatin region during vegetative growth; increased histone H4K16 acetylation at subtelomeric heterochromatin during vegetative growth; increased subtelomeric heterochromatin histone H4K16 acetylation during vegetative growth
Parent terms: is a increased histone H4 acetylation during vegetative growth; is a increased histone H4-K16 acetylation during vegetative growth

Genes whose perturbation gives this phenotype (3):
- pcr1 (DNA-binding transcription factor Pcr1): pcr1delta (deletion, Chromatin immunoprecipitation experiment) PMID:15292231
- hat1 (histone acetyltransferase Hat1): hat1delta (deletion, Chromatin immunoprecipitation experiment) PMID:22771823
- tor1 (TORC2 serine/threonine protein kinase Tor1): tor1delta (deletion, Chromatin immunoprecipitation experiment) PMID:29632066
